Leukemia_Bo02_50genes_ColonTumor/NormalClassSeparation
Homo sapiens, GeneSigDB

Table 2 Top-ranked 50 genes (25 pairs) for colon tumor/normal class separation using AP (all pairs) ranking

Tissue: Leukemia
Study organism: Human
Platform: affy_HuGeneFL
Source paper: PMID 11983058, Table21

Genes (40):
- CDH3 (cadherin 3)
- CDKN1A (cyclin dependent kinase inhibitor 1A)
- CKS2 (CDC28 protein kinase regulatory subunit 2)
- CSRP1 (cysteine and glycine rich protein 1)
- CST3 (cystatin C)
- CXCL8 (C-X-C motif chemokine ligand 8)
- DARS1 (aspartyl-tRNA synthetase 1)
- DES (desmin)
- ETS2 (ETS proto-oncogene 2, transcription factor)
- GARS1 (glycyl-tRNA synthetase 1)
- GSN (gelsolin)
- GUCA2B (guanylate cyclase activator 2B)
- HMGA1 (high mobility group AT-hook 1)
- HNRNPA1 (heterogeneous nuclear ribonucleoprotein A1)
- HSD11B2 (hydroxysteroid 11-beta dehydrogenase 2)
- HSP90AB1 (heat shock protein 90 alpha family class B member 1)
- KLF9 (KLF transcription factor 9)
- LIPE (lipase E, hormone sensitive type)
- MLC1 (modulator of VRAC current 1)
- MORF4L2 (mortality factor 4 like 2)
- MT1G (metallothionein 1G)
- MXI1 (MAX interactor 1, dimerization protein)
- MYL6 (myosin light chain 6)
- MYL9 (myosin light chain 9)
- NR3C2 (nuclear receptor subfamily 3 group C member 2)
- PABPC4 (poly(A) binding protein cytoplasmic 4)
- PRPS1 (phosphoribosyl pyrophosphate synthetase 1)
- PTPRO (protein tyrosine phosphatase receptor type O)
- RPN2 (ribophorin II)
- S100P (S100 calcium binding protein P)
- SCNN1B (sodium channel epithelial 1 subunit beta)
- SND1 (staphylococcal nuclease and tudor domain containing 1)
- SPARCL1 (SPARC like 1)
- TAGLN2 (transgelin 2)
- TMSB10 (thymosin beta 10)
- TPM1 (tropomyosin 1)
- TPM2 (tropomyosin 2)
- TUBB (tubulin beta class I)
- VIP (vasoactive intestinal peptide)
- WDR77 (WD repeat domain 77)
